GO term: spliceosome conformational change to release U4 (or U4atac) and U1 (or U11)
Species: Danio rerio
Database: Gene Ontology annotations
Description: Rearrangement of the pre-catalytic spliceosome containing U4 (or U4atac) and U1 (or U11) snRNPs to unpair U4 (or U4atac) from U6 (or U6atac) and release it from the spliceosomal complex along with U1 (or U11).
Identifier: GO:0000388
Parent terms: is a protein-RNA complex assembly; part of spliceosomal conformational changes to generate catalytic conformation
Aspect: biological process
Evidence codes: IBA biological aspect of ancestor

Genes annotated directly (1):
- snrnp200 (small nuclear ribonucleoprotein 200 (U5)): involved in, IBA
